Organism: Homo sapiens
Source: singleCellBase
Tissue: Lymph node

Markers, PMID 31402260 (2):
- JAM2 (junctional adhesion molecule 2)
- CCL19 (C-C motif chemokine ligand 19)

Cell type: CD34 SCS, Lymph node
Papers: Single-Cell Survey of Human Lymphatics Unveils Marked Endothelial cells Heterogeneity and Mechanisms of Homing for Neutrophils
